Disease: retinitis pigmentosa 77
Species: Rattus norvegicus
Database: Rat Genome Database disease ontology annotations
Description: A retinitis pigmentosa that has material basis in mutation in the REEP6 gene on chromosome 19p13.
Identifier: DOID:0080350
Synonyms: REEP6-RELATED CONDITION; REEP6-RELATED DISORDERS; RP77
Parent terms: is a autosomal recessive disease; is a retinitis pigmentosa
Evidence codes: ISO sequence orthology; ISS sequence or structural similarity

Genes annotated directly (1):
- Reep6 (receptor accessory protein 6): ISO from OMIM; ISO from ClinVar PMID:25741868; ISS from MouseDO
